# renal cortical vasculature

Organism: Mus musculus
Source: Alliance of Genome Resources curated wild-type expression
Aspect: anatomical structure

Genes expressed here (60):
- Actc1 (actin, alpha, cardiac muscle 1): (TS28, RNA in situ)
- Akr1b7 (aldo-keto reductase family 1, member B7): (TS26, RNA in situ)
- Angpt2 (angiopoietin 2): (TS23, RNA in situ)
- Ano1 (anoctamin 1, calcium activated chloride channel): (TS23, RNA in situ)
- Aqp1 (aquaporin 1): (TS28, immunohistochemistry); (TS28, RNA in situ); 1 more
- Bach2os (BTB and CNC homology 2, opposite strand): (TS23, RNA in situ)
- Bcl6b (B cell CLL/lymphoma 6, member B): (TS23, RNA in situ)
- Cldn5 (claudin 5): (TS23, RNA in situ) PMID:18346943
- Col4a3 (collagen, type IV, alpha 3): (TS23, RNA in situ)
- Col5a2 (collagen, type V, alpha 2): (TS23, RNA in situ)
- Col6a3 (collagen, type VI, alpha 3): (TS23, RNA in situ)
- Csrp1 (cysteine and glycine-rich protein 1): (TS23, RNA in situ); (TS28, RNA in situ)
- Edaradd (EDAR associated via death domain): (TS23, RNA in situ)
- Egr1 (early growth response 1): (TS23, RNA in situ)
- Emilin1 (elastin microfibril interfacer 1): (TS28, RNA in situ)
- Fetub (fetuin beta): (TS25, immunohistochemistry) PMID:30189195
- Heyl (hairy/enhancer-of-split related with YRPW motif-like): (TS23, RNA in situ)
- Hhex (hematopoietically expressed homeobox): (TS28, RNA in situ)
- Hopx (HOP homeobox): (TS23, RNA in situ)
- Id3 (inhibitor of DNA binding 3): (TS23, RNA in situ)
- Jag1 (jagged 1): (TS23, RNA in situ)
- Lgals1 (lectin, galactose binding, soluble 1): (TS23, RNA in situ)
- Lix1l (Lix1-like): (TS23, RNA in situ)
- Lrp2 (low density lipoprotein receptor-related protein 2): (TS23, immunohistochemistry)
- Ltbp1 (latent transforming growth factor beta binding protein 1): (TS23, RNA in situ)
- Mfap2 (microfibrillar-associated protein 2): (TS23, RNA in situ)
- Mfap4 (microfibrillar-associated protein 4): (TS23, RNA in situ)
- Mgp (matrix Gla protein): (TS28, RNA in situ); (TS26, RNA in situ)
- Mmrn1 (multimerin 1): (TS23, RNA in situ)
- Myct1 (myc target 1): (TS23, RNA in situ)
- Myh11 (myosin, heavy polypeptide 11, smooth muscle): (TS28, RNA in situ); (TS28, RNA in situ) PMID:35037469; 1 more
- Myl9 (myosin, light polypeptide 9, regulatory): (TS28, RNA in situ); (TS23, RNA in situ)
- Niban1 (niban apoptosis regulator 1): (TS23, RNA in situ)
- Nid2 (nidogen 2): (TS23, RNA in situ)
- Nkx3-1 (NK3 homeobox 1): (TS23, RNA in situ)
- Nr1h4 (nuclear receptor subfamily 1, group H, member 4): (TS23, RNA in situ)
- Pdgfra (platelet derived growth factor receptor, alpha polypeptide): (TS26, RNA in situ)
- Pecam1 (platelet/endothelial cell adhesion molecule 1): (TS26, RNA in situ); (TS25, immunohistochemistry) PMID:30189195
- Podxl (podocalyxin-like): (TS26, RNA in situ)
- Prickle2 (prickle planar cell polarity protein 2): (TS23, RNA in situ)
- Ptch1 (patched 1): (TS28, RNA in situ)
- Ptger4 (prostaglandin E receptor 4 (subtype EP4)): (TS28, RNA in situ) PMID:35037469
- Ptp4a3 (protein tyrosine phosphatase 4a3): (TS26, RNA in situ)
- Rarb (retinoic acid receptor, beta): (TS26, RNA in situ); (TS28, RNA in situ)
- Reln (reelin): (TS23, RNA in situ)
- Ren1 (renin 1 structural): (TS26, RNA in situ)
- Rgs5 (regulator of G-protein signaling 5): (TS23, RNA in situ)
- S100a10 (S100 calcium binding protein A10 (calpactin)): (TS26, RNA in situ)
- Sema5a (sema domain, seven thrombospondin repeats (type 1 and type 1-like), transmembrane domain (TM) and short cytoplasmic domain, (semaphorin) 5A): (TS23, RNA in situ)
- Slco2a1 (solute carrier organic anion transporter family, member 2a1): (TS23, RNA in situ)
- Sox18 (SRY (sex determining region Y)-box 18): (TS23, RNA in situ)
- Sox7 (SRY (sex determining region Y)-box 7): (TS23, RNA in situ)
- Sparc (secreted acidic cysteine rich glycoprotein): (TS23, RNA in situ)
- Spi1 (Spi-1 proto-oncogene): (TS23, RNA in situ)
- Stard4 (StAR related lipid transfer domain containing 4): (TS23, RNA in situ)
- Tes (testin LIM domain protein): (TS23, RNA in situ)
- Tgfb1i1 (transforming growth factor beta 1 induced transcript 1): (TS23, RNA in situ)
- Tmem100 (transmembrane protein 100): (TS23, RNA in situ)
- Tpm2 (tropomyosin 2, beta): (TS28, RNA in situ); (TS23, RNA in situ)
- Vim (vimentin): (TS26, RNA in situ); (TS28, RNA in situ)

Further genes annotated to more specific terms (17):
- Acta2 (actin alpha 2, smooth muscle, aorta)
- Aff1 (AF4/FMR2 family, member 1)
- Cdh11 (cadherin 11)
- Cldn6 (claudin 6)
- Depp1 (DEPP1 autophagy regulator)
- Efnb2 (ephrin B2)
- Itga7 (integrin alpha 7)
- Kdr (kinase insert domain protein receptor)
- Lyve1 (lymphatic vessel endothelial hyaluronan receptor 1)
- Mpp3 (membrane protein, palmitoylated 3 (MAGUK p55 subfamily member 3))
- Nuak1 (NUAK family, SNF1-like kinase, 1)
- Pald1 (phosphatase domain containing, paladin 1)
- Rassf9 (Ras association (RalGDS/AF-6) domain family (N-terminal) member 9)
- Tek (TEK receptor tyrosine kinase)
- Thbd (thrombomodulin)
- Wnk4 (WNK lysine deficient protein kinase 4)
- Zfp87 (zinc finger protein 87)

Identifier: EMAPA:28142
Parent terms: part of renal cortex
Child terms with annotated genes: renal cortical arterial system (50); renal cortical venous system (16); renal cortical capillary (19)
